Gene list: Nephritis and nephropathy in diseases classified elsewhere
Species: Homo sapiens
Database: Enrichr library PheWeb 2019
Set type: genes mapped to variants associated with a trait
Resource: http://pheweb.sph.umich.edu/

Genes (22):
WIF1 HYAL1 CIBAR2 CAVIN3 GABPB1 TCF7L1 THBS2 RBM47 KMT2E BCL11A MOBP PRKN PSAT1 SRPK2 TMEM182 ISX HTR4 AL445989.1 AC027763.2 SFTA3 MAFB UBR4
